regulation of metal ion transport (GO:0010959)
Drosophila melanogaster, FlyEnrichr library GO Biological Process 2018

Set type: genes annotated to a Gene Ontology biological process

Genes (12):
- Teh1 (tipE homolog 1)
- NKAIN (Na,K-ATPase Interacting)
- stol (stolid)
- CG3078 (uncharacterized protein)
- CG2121 (uncharacterized protein)
- Stim (Stromal interaction molecule)
- CG4928 (uncharacterized protein)
- stj (straightjacket)
- Teh2 (tipE homolog 2)
- tipE (temperature-induced paralytic E)
- Teh3 (tipE homolog 3)
- Teh4 (tipE homolog 4)
